GO term: DNA ligase activity
Species: Candida parapsilosis CDC317
Database: Gene Ontology annotations
Description: Catalysis of the formation of a phosphodiester bond between the 3'-hydroxyl group at the end of one DNA chain and the 5'-phosphate group at the end of another. This reaction requires an energy source such as ATP or NAD+.
Identifier: GO:0003909
Parent terms: is a ligase activity, forming phosphoric ester bonds; is a catalytic activity, acting on DNA
Aspect: molecular function
Evidence codes: IEA electronic annotation

Genes annotated directly (2):
- CPAR2_102310 (DNA ligase (ATP)): enables, IEA
- LIG4 (DNA ligase (ATP)): enables, IEA
